# response to cortisone

Organism: Mus musculus
Source: Gene Ontology annotations
Aspect: biological process
Evidence codes: IEA electronic annotation

Any process that results in a change in state or activity of a cell or an organism (in terms of movement, secretion, enzyme production, gene expression, etc.) as a result of a cortisone stimulus. Cortisone is a natural glucocorticoid steroid hormone that is metabolically convertible to cortisol. Cortisone is synthesized from cholesterol in the cortex of the adrenal gland under the stimulation of adrenocorticotropin hormone (ACTH). The main physiological effect of cortisone is on carbohydrate metabolism; it can stimulate increased glucose release from the liver, increased liver glycogen synthesis, and decreased utilization of glucose by the tissues.

Genes annotated directly (1):
- Glb1 (galactosidase, beta 1): involved in, IEA

Identifier: GO:0051413
Synonyms: response to cortisone stimulus
Parent terms: is a response to glucocorticoid; is a response to alcohol; is a response to ketone
